microRNA: mmu-miR-25-3p (part 1 of 2)
Species: Mus musculus
Database: DIANA-TarBase v9

Targets supported by HITS-CLIP (5365):
1600012H06Rik, 1600014C10Rik, 1810055G02Rik, 2210408I21Rik, 2310022B05Rik, 2510009E07Rik, 2610008E11Rik, 2700049A03Rik, 2810459M11Rik, 3425401B19Rik, 4833439L19Rik, 4921504E06Rik, 4930453N24Rik, 4930503L19Rik, 4930523C07Rik, 5730455P16Rik, 6030458C11Rik, 9130401M01Rik, 9530068E07Rik, A130010J15Rik, A630001G21Rik, Aaas, Aacs, Aadac, Aagab,
Aak1, Aars1, Aars2, Aass, Abat, Abca1, Abca8b, Abcb11, Abcb4, Abcb7, Abcb8, Abcc1, Abcc2, Abcc8, Abcc9, Abcd3, Abce1, Abcf3, Abcg1, Abcg2, Abhd10, Abhd12, Abhd13, Abhd17b, Abhd17c,
Abhd18, Abhd2, Abhd3, Abi1, Abi2, Abl2, Ablim1, Ablim3, Abr, Abracl, Abraxas2, Abtb2, Abtb3, Acaa1a, Acaa1b, Acaa2, Acacb, Acadl, Acadm, Acads, Acadsb, Acadvl, Acap1, Acap2, Acap3,
Acat1, Acat2, Acat3, Acbd4, Acbd6, Acer3, Acin1, Ackr5, Acly, Aco1, Aco2, Acot7, Acot9, Acox1, Acox3, Acsl1, Acsl3, Acsl4, Acsl5, Acss1, Acss3, Actb, Actmap, Actn1, Actn4,
Actr1a, Actr2, Actr8, Acvr1b, Acvr2a, Acvrl1, Acy3, Adam10, Adam11, Adam17, Adam19, Adam8, Adam9, Adamts12, Adamts17, Adamts6, Adamtsl2, Adamtsl3, Adar, Adck2, Adck5, Adcy7, Add1, Add3, Adgre1,
Adgrl1, Adgrl2, Adh1, Adh4, Adh5, Adhfe1, Adipor2, Adk, Adm, Adnp, Adnp2, Ado, Adprh, Adrb2, Adss2, Aebp2, Afap1l1, Aff3, Aff4, Afg1l, Afg3l1, Afg3l2, Aftph, Agap2, Agfg1,
Aggf1, Agl, Ago1, Ago2, Ago3, Ago4, Agpat2, Agpat3, Agpat5, Agps, Agtr1a, Agxt2, Ahctf1, Ahcy, Ahcyl1, Ahcyl2, Ahdc1, Ahi1, Ahnak, Ahr, Ahsa1, Ahsa2, AI597479, AI661453, Aicda,
Aifm2, Aig1, Aip, AK157302, Ak2, Ak3, Ak4, Akap1, Akap10, Akap11, Akap12, Akap13, Akap8, Akap9, Akr1a1, Akr1c13, Akr1c20, Akt1, Akt3, Alas1, Alb, Alcam, Aldh18a1, Aldh1a1, Aldh1a7,
Aldh3a2, Aldh4a1, Aldh5a1, Aldh6a1, Aldh9a1, Aldoa, Aldoc, Alg10, Alg11, Alg14, Alg2, Alg6, Alg8, Alkbh1, Alkbh4, Alkbh5, Alkbh7, Alpk2, Ambra1, Amdhd1, Amer1, Amfr, Ammecr1, Ammecr1l, Amot,
Amt, Amy1, Amz2, Anapc1, Anapc10, Anapc2, Anapc7, Ang, Angel2, Angptl2, Ank2, Ankfy1, Ankhd1, Ankib1, Ankra2, Ankrd11, Ankrd13a, Ankrd13c, Ankrd17, Ankrd23, Ankrd24, Ankrd28, Ankrd44, Ankrd46, Ankrd50,
Ankrd52, Anks1, Anln, Ano10, Anp32a, Anp32b, Anp32e, Anpep, Antxr2, Anxa2, Anxa5, Anxa6, Anxa7, Aoah, Aopep, Aox1, Aox3, Ap1ar, Ap1b1, Ap1g1, Ap1g2, Ap1m1, Ap1s1, Ap1s2, Ap1s3,
Ap2b1, Ap2s1, Ap3d1, Ap3m1, Ap3s1, Ap4b1, Ap4e1, Ap5m1, Apaf1, Apbb1ip, Apbb2, Apbb3, Apc, Api5, Aplp2, Apoa4, Apoa5, Apob, Apobec2, Apobec3, Apon, App, Appbp2, Appl2, Aqp7,
Aqp9, Ar, Araf, Arap1, Arap2, Arb2a, Arel1, Arf2, Arf3, Arf4, Arf5, Arfgef1, Arfgef2, Arfip2, Arhgap10, Arhgap12, Arhgap17, Arhgap18, Arhgap19, Arhgap20, Arhgap21, Arhgap26, Arhgap30, Arhgap32, Arhgap35,
Arhgap4, Arhgap42, Arhgap9, Arhgef18, Arhgef6, Arhgef7, Arhgef9, Arid1a, Arid1b, Arid2, Arid4a, Arid5a, Arid5b, Arih1, Arih2, Ark2n, Arl1, Arl11, Arl13b, Arl2, Arl4c, Arl5a, Arl5b, Arl5c, Arl6ip5,
Arl8a, Arl8b, Armc1, Armc8, Armcx4, Armcx5, Arnt, Arpc1b, Arpc2, Arpc3, Arpc5, Arpc5l, Arpp19, Arrb1, Arrdc3, Arrdc4, Arsk, Art1, Art2b, Asah1, Asap1, Asb11, Asb13, Asb14, Asb15,
Asb2, Asb3, Asb6, Asb8, Ascc2, Ascc3, Asf1a, Ash1l, Asl, Asph, Aspm, Asxl1, Asxl2, Atad2, Atad2b, Atcay, Ate1, Atf1, Atf2, Atf6, Atf7, Atf7ip, Atg10, Atg12, Atg13,
Atg14, Atg2a, Atg3, Atg4b, Atg5, Atg7, Atic, Atl2, Atl3, Atm, Atmin, Atosa, Atp10a, Atp11a, Atp11b, Atp11c, Atp13a1, Atp13a3, Atp1a1, Atp1a2, Atp1b1, Atp1b3, Atp23, Atp2a2, Atp2a3,
Atp2b1, Atp2b4, Atp2c1, Atp5f1a, Atp5f1b, Atp5f1c, Atp5f1e, Atp5mc3, Atp5pb, Atp5pd, Atp5po, Atp6ap1, Atp6ap2, Atp6v0a1, Atp6v0d1, Atp6v0e, Atp6v1a, Atp6v1b2, Atp6v1d, Atp6v1e1, Atp6v1h, Atp7a, Atp8b2, Atp9a, Atpaf1,
Atpaf2, Atr, Atrn, Atrnl1, Atrx, Atxn1, Atxn10, Atxn1l, Atxn7, Atxn7l1, Atxn7l3b, AU040320, Auh, Aurka, Aurkaip1, Aven, Avl9, Avpi1, AW146154, AW554918, Axin1, Axl, Azgp1, Azi2, Azin1,
B230219D22Rik, B2m, B3galnt2, B3galt2, B3galt6, B3gat3, B3gnt2, B3gnt5, B4galnt1, B4galt5, B4galt7, B4gat1, B630019K06Rik, Babam2, Bace1, Bach1, Bach2, Bag3, Bag4, Bag6, Bahd1, Bak1, Banf1, Bap1, Basp1,
Baz1a, Baz1b, Baz2a, Baz2b, Bbof1, Bbs1, Bbs2, Bbx, BC004004, BC005537, BC005561, Bcap29, Bcap31, Bcar3, Bcas2, Bcat2, Bcl10, Bcl11a, Bcl11b, Bcl2, Bcl2l1, Bcl2l11, Bcl2l13, Bcl3, Bcl6,
Bcl7b, Bcl9, Bclaf1, Bclaf3, Bcor, Bcorl1, Bdh1, Bdp1, Becn1, Bend4, Bgn, Bhlhe40, Bhlhe41, Bhmt, Bicd2, Bicdl1, Bicra, Bicral, Birc2, Birc3, Birc6, Bkgd, Blmh, Bloc1s4, Bltp2,
Bltp3b, Blvrb, Blzf1, Bmp2k, Bmpr1a, Bmpr2, Bms1, Bnip2, Bnip3l, Bod1l, Borcs6, Bphl, Bptf, Braf, Brap, Brca2, Brd1, Brd3, Brd4, Brd7, Brd8, Bri3bp, Brms1, Brms1l, Brwd1,
Brwd3, Bsdc1, Bsg, Bsn, Btaf1, Btbd10, Btbd2, Btbd7, Btbd8, Btbd9, Btg1, Btla, Bub1b, Bub3, Bud13, Bzw2, C1galt1, C1qa, C1qbp, C1qc, C1s1, C2cd2, C2cd3, C2cd5, C3,
C4b, C4bp, C6, C8b, C8g, C9, C9orf72, Ca12, Ca3, Ca8, Cab39, Cab39l, Cabin1, Cables2, Cacna1c, Cacna2d1, Cactin, Cacul1, Cadm1, Calcrl, Cald1, Calhm2, Calm1, Calm3, Calr,
Calu, Camk1d, Camk2d, Camk2n1, Camk4, Camkk2, Camsap2, Camta2, Cand1, Cant1, Canx, Cap1, Capn1, Capn15, Capn7, Capns1, Caprin1, Capza2, Capzb, Card11, Carhsp1, Cars1, Casd1, Casp1, Casp2,
Casp4, Casp8ap2, Casp9, Casq2, Cast, Casz1, Cat, Cav1, Cavin2, Cbfb, Cbl, Cblb, Cbll1, Cbx1, Cbx4, Cbx5, Cbx6, Cbx7, Ccar1, Ccar2, Ccdc117, Ccdc12, Ccdc141, Ccdc167, Ccdc186,
Ccdc25, Ccdc47, Ccdc50, Ccdc59, Ccdc6, Ccdc71, Ccdc71l, Ccdc85c, Ccdc86, Ccdc88b, Ccdc88c, Ccdc93, Cchcr1, Ccl22, Ccn1, Ccn2, Ccna2, Ccnb1, Ccnb2, Ccnc, Ccnd2, Ccnd3, Ccndbp1, Ccne2, Ccnf,
Ccng1, Ccng2, Ccni, Ccnj, Ccnk, Ccnl1, Ccnl2, Ccnt1, Ccnt2, Ccny, Ccpg1, Ccs, Ccser2, Cct2, Cct4, Cct5, Cct8, Cd101, Cd164, Cd180, Cd2, Cd200, Cd200r1, Cd200r4, Cd22,
Cd226, Cd27, Cd274, Cd28, Cd2bp2, Cd300ld, Cd300lg, Cd302, Cd36, Cd3d, Cd4, Cd44, Cd47, Cd48, Cd5, Cd53, Cd6, Cd74, Cd79a, Cd81, Cd82, Cda, Cdc123, Cdc14a, Cdc16,
Cdc23, Cdc25b, Cdc27, Cdc34, Cdc34b, Cdc37, Cdc37l1, Cdc42, Cdc42ep2, Cdc42se2, Cdc50a, Cdc5l, Cdc7, Cdc73, Cdca2, Cdca7l, Cdcp1, Cdh2, Cdh5, Cdip1, Cdk12, Cdk13, Cdk16, Cdk17, Cdk19,
Cdk4, Cdk5r1, Cdk5rap2, Cdk6, Cdk8, Cdk9, Cdkal1, Cdkl5, Cdkn1a, Cdkn2c, Cdkn2d, Cdon, Cdt1, Cdyl, Cdyl2, Cebpa, Cebpb, Cecr2, Celf1, Celf2, Cemip2, Cenpc1, Cenpe, Cenpf, Cenph,
Cenpi, Cenpl, Cenpq, Cenpt, Cep104, Cep120, Cep170, Cep192, Cep20, Cep350, Cep41, Cep55, Cep63, Cep68, Cep85, Cep85l, Cep97, Cept1, Cercam, Cerk, Cers5, Cers6, Cert1, Ces3a, Cetn3,
Cfap210, Cfap97, Cfh, Cfi, Cfl1, Cfl2, Cflar, Cfp, Cggbp1, Cgnl1, Ch25h, Chaf1a, Chaf1b, Chchd4, Chchd5, Chchd7, Chd1, Chd2, Chd4, Chd6, Chd7, Chd8, Chd9, Chek1, Cherp,
Chfr, Chic1, Chm, Chml, Chmp1b, Chmp1b2, Chmp2b, Chmp3, Chmp5, Chmp7, Chp1, Chpt1, Chrm2, Chrm4, Chst12, Chst13, Chst14, Chsy1, Chtf8, Ciao2a, Ciao2b, Ciapin1, Cilk1, Cip2a, Cipc,
Cisd1, Cisd2, Cish, Cit, Cited2, Ckap5, Ckb, Ckm, Clasp1, Clasp2, Clcf1, Clcn3, Clcn4, Clcn5, Cldn12, Cldn2, Clec16a, Clec2i, Clic1, Clint1, Clk1, Clk2, Clk3, Clk4, Clmn,
Cln8, Clock, Clp1, Clpb, Clpx, Clspn, Clta, Cltc, Clu, Cluh, Clybl, Cmah, Cmas, Cmc4, Cmtm4, Cmtm6, Cmtr1, Cmya5, Cnbp, Cndp2, Cnep1r1, Cnih4, Cnn2, Cnn3, Cnot1,
Cnot10, Cnot12, Cnot6, Cnot6l, Cnot7, Cnot8, Cnot9, Cnp, Cnst, Cntrl, Coa3, Coa4, Coa7, Coasy, Cobll1, Cog3, Cog4, Cog5, Cog6, Col18a1, Col1a2, Col4a1, Col4a5, Col5a1, Col5a2,
Colgalt1, Commd10, Commd6, Copa, Copb1, Copb2, Cope, Copg1, Copg2, Cops2, Cops3, Cops4, Cops6, Cops7a, Copz1, Copz2, Coq3, Coq5, Coq6, Coq7, Coq8a, Coq8b, Coq9, Corin, Coro1a,
Coro1b, Coro2a, Coro6, Cox10, Cox6b1, Cox7a2, Cp, Cpap, Cpd, Cpeb2, Cpeb3, Cpeb4, Cplane1, Cpm, Cpne2, Cpne3, Cpox, Cpped1, Cps1, Cpsf2, Cpsf4, Cpsf6, Cpsf7, Cpt1a, Cpt2,
Crat, Crbn, Creb1, Creb3l2, Creb3l3, Creb5, Crebbp, Crebl2, Crebrf, Creg1, Crem, Crim1, Crip1, Crip2, Cript, Crk, Crlf3, Crot, Crtc1, Cry1, Cry2, Crybg1, Crybg3, Cs, Csad,
Csde1, Cse1l, Csf2rb2, Csgalnact2, Csnk1a1, Csnk1d, Csnk1g1, Csnk1g3, Csnk2a1, Cspp1, Csrnp1, Csrp2, Cstf2, Cstf2t, Cstf3, Ctbp1, Ctbs, Ctcf, Ctdspl, Ctdspl2, Ctla2a, Ctla4, Ctnna1, Ctnna3, Ctnnb1,
Ctps1, Ctr9, Ctsa, Ctsb, Ctsc, Ctsd, Ctsl, Ctso, Ctss, Ctsw, Cttn, Cttnbp2nl, Cuedc2, Cul1, Cul2, Cul3, Cul4a, Cul4b, Cul5, Cul7, Cux1, Cwc15, Cwc27, Cwf19l1, Cx3cr1,
Cxadr, Cxcl12, Cxcl2, Cxcr4, Cxcr6, Cxxc5, Cyb5b, Cyc1, Cyfip1, Cyfip2, Cyld, Cyp1a2, Cyp20a1, Cyp26b1, Cyp27a1, Cyp2c29, Cyp2c55, Cyp2c68, Cyp2c70, Cyp2d10, Cyp2d22, Cyp2d9, Cyp2e1, Cyp2j5, Cyp2u1,
Cyp4a14, Cyp4v3, Cyp51, Cyp7a1, Cyp7b1, Cyrib, Cyth1, Cyth3, Cytip, Czib, D030056L22Rik, D16Ertd472e, D5Ertd579e, Daam1, Dab2, Dad1, Dag1, Dagla, Dap3, Dars1, Daxx, Dazap2, Dbf4, Dbi, Dbnl,
Dbp, Dbt, Dcaf1, Dcaf10, Dcaf11, Dcaf12, Dcaf13, Dcaf6, Dcaf7, Dcaf8, Dcbld1, Dck, Dclre1b, Dcp1a, Dcp2, Dctn2, Dctn3, Dctn4, Dctn6, Dctpp1, Dcun1d1, Dcun1d2, Dcun1d3, Dcun1d4, Dcxr,
Ddah1, Ddc, Ddhd1, Ddi2, Ddit4, Ddost, Ddr2, Ddx1, Ddx11, Ddx17, Ddx19a, Ddx19b, Ddx24, Ddx39a, Ddx39b, Ddx3x, Ddx3y, Ddx47, Ddx49, Ddx5, Ddx52, Ddx54, Ddx55, Ddx6, Ddx60,
Decr1, Dek, Dele1, Dennd10, Dennd1a, Dennd1b, Dennd2b, Dennd2c, Dennd2d, Dennd4a, Dennd4b, Dennd4c, Dennd5a, Dennd5b, Dennd6a, Depdc1a, Depdc1b, Deptor, Derl1, Derl2, Des, Desi1, Desi2, Dexi, Dgcr2,
Dgcr8, Dgka, Dgkd, Dgke, Dgkq, Dgkz, Dguok, Dhcr24, Dhdds, Dhrs1, Dhrs11, Dhrs3, Dhrs4, Dhrs7l, Dhtkd1, Dhx15, Dhx30, Dhx32, Dhx33, Dhx34, Dhx36, Dhx38, Dhx40, Dhx57, Dhx58,
Dhx8, Dhx9, Diaph1, Diaph2, Diaph3, Dicer1, Dido1, Dio1, Dip2a, Dip2b, Dipk1a, Dipk2a, Dixdc1, Dkc1, Dlat, Dlc1, Dld, Dlg1, Dlg3, Dlg4, Dll4, Dlst, Dmd, Dmgdh, Dmtf1,
Dnaaf9, Dnah7a, Dnaja2, Dnaja4, Dnajb1, Dnajb11, Dnajb14, Dnajb2, Dnajb4, Dnajb5, Dnajb9, Dnajc1, Dnajc10, Dnajc11, Dnajc12, Dnajc13, Dnajc14, Dnajc17, Dnajc18, Dnajc2, Dnajc21, Dnajc3, Dnajc30, Dnajc4, Dnajc5,
Dnajc7, Dnase2a, Dnm1l, Dnmbp, Dnmt1, Dnmt3a, Dnpep, Dnttip2, Dock1, Dock10, Dock11, Dock8, Dock9, Dok7, Dolk, Donson, Dop1a, Dop1b, Dot1l, Dpagt1, Dpep2, Dph7, Dpm1, Dpp3, Dpp4,
Dpp8, Dpy19l4, Dpy30, Dpyd, Dpys, Dpysl2, Dram1, Dram2, Drap1, Drc8, Drg1, Dsc2, Dscc1, Dse, Dsg2, Dsp, Dst, Dstn, Dtl, Dtnb, Dtx2, Dtx3l, Dtymk, Dus2, Dus3l,
Dusp10, Dusp11, Dusp16, Dusp19, Dusp2, Dusp22, Dusp5, Dusp6, Dusp7, Dusp8, Dvl1, Dync1h1, Dync1i2, Dync1li1, Dync1li2, Dync2h1, Dynll2, Dynlrb1, Dynlt1b, Dynlt2b, Dynlt3, Dyrk1a, Dyrk2, Dysf, Dzip1,
Dzip3, E2f3, E2f5, E2f7, E2f8, Eaf1, Ece1, Ech1, Echs1, Eci2, Ecm1, Ecpas, Ect2, Edc3, Edc4, Edem1, Edem2, Edem3, Edf1, Edrf1, Eea1, Eed, Eef1a2, Eef1akmt2, Eef2,
Eef2k, Eeig1, Efhd2, Efna1, Efr3a, Eftud2, Egfr, Egln1, Egln2, Egln3, Egr2, Egr3, Ehbp1, Ehbp1l1, Ehd3, Ehhadh, Ehmt1, Ehmt2, Ei24, Eid1, Eif1, Eif1b, Eif2a, Eif2ak1, Eif2ak2,
Eif2ak3, Eif2b3, Eif2b4, Eif2s3y, Eif3c, Eif3d, Eif3e, Eif3f, Eif3h, Eif3l, Eif4a2, Eif4b, Eif4e3, Eif4enif1, Eif4g1, Eif4g3, Eif4h, Eif5, Eif5a, Eif5a2, Eif5b, Eif6, Elavl1, Elf1, Elf2,
Elk3, Elk4, Ell2, Elmo3, Eloa, Eloc, Elovl1, Elovl2, Elovl5, Elovl7, Elp2, Elp3, Elp4, Emb, Emc1, Emc2, Emc4, Emc7, Emc8, Emilin2, Eml4, Emsy, Enah, Enc1, Endog,
Eng, Eno3, Enox2, Ensa, Enthd1, Entpd5, Entpd7, Entr1, Entrep3, Ep300, Ep400, Epas1, Epb41, Epb41l2, Epc1, Epc2, Epg5, Ephx1, Ephx2, Epm2a, Epm2aip1, Epn1, Eps15, Eps15l1, Eps8,
Epsti1, Erap1, Erbb4, Erbin, Ercc6, Ercc6l, Erg28, Ergic2, Erlin2, Ern1, Ero1a, Erp29, Esco2, Espn, Esr1, Esrp2, Esyt1, Etaa1, Etf1, Etfa, Etfb, Etfdh, Etnk1, Etnk2, Etnppl,
Ets1, Ets2, Etv3, Etv6, Eva1a, Evi2, Evi2a, Evi5, Exoc2, Exoc3, Exoc4, Exoc6, Exoc6b, Exosc3, Exosc5, Exosc9, Exph5, Ext1, Extl3, Eya3, Ezh1, Ezh2, Ezr, F13b, F2,
F2r, F2rl3, F5, F7, F8a, F9, Faah, Fabp1, Fads1, Faf1, Faf2, Fahd1, Fahd2a, Faim, Fam107b, Fam110c, Fam111a, Fam114a2, Fam120b, Fam133b, Fam168a, Fam168b, Fam174a, Fam174b, Fam193a,
Fam20b, Fam216a, Fam221a, Fam234b, Fam241a, Fam3c, Fam53c, Fam76a, Fam76b, Fam8a1, Fam91a1, Fam98a, Fancd2, Fancm, Far1, Farp1, Fars2, Fas, Fasl, Fasn, Fastk, Fastkd2, Fastkd3, Fbh1, Fblim1,
Fbn1, Fbrsl1, Fbxl22, Fbxl4, Fbxl5, Fbxo11, Fbxo21, Fbxo28, Fbxo3, Fbxo30, Fbxo32, Fbxo33, Fbxo38, Fbxo40, Fbxo45, Fbxo48, Fbxo6, Fbxo8, Fbxw11, Fbxw7, Fbxw9, Fcf1, Fcho2, Fchsd2, Fdft1,
Fdx2, Fech, Fem1a, Fem1b, Fem1c, Fermt2, Fez2, Fgd4, Fgd5, Fgf2, Fgg, Fh1, Fhip1b, Fhip2a, Fhip2b, Fhl2, Fhl3, Fhod3, Fibp, Fign, Fignl1, Filip1l, Fiz1, Fkbp15, Fkbp2,
Fkbp4, Fkbp5, Flcn, Fli1, Flii, Flna, Flnb, Flnc, Flot2, Flrt2, Flt1, Flt4, Flvcr1, Fmn1, Fmnl1, Fmo1, Fmo5, Fmr1, Fn1, Fnbp1, Fnbp1l, Fnbp4, Fndc3a, Fndc3b, Fnip1,
Fnip2, Focad, Fos, Fosb, Fosl2, Foxc1, Foxj2, Foxj3, Foxk2, Foxm1, Foxn2, Foxn3, Foxo1, Foxo3, Foxp1, Foxred1, Fpgt, Frem2, Frg1, Frrs1, Frs2, Fryl, Fscn1, Ftcd, Fth1,
Fubp1, Fuca2, Fundc1, Fuom, Furin, Fus, Fxr1, Fxyd5, Fyb1, Fyco1, Fyn, Fyttd1, Fzd5, Fzd7, G2e3, G3bp1, G3bp2, G6pc1, G6pdx, Gab1, Gabarapl1, Gabpa, Gabpb1, Gabpb2, Galk1,
Galk2, Galm, Galnt1, Galnt15, Galnt3, Galnt7, Gamt, Gan, Ganab, Ganc, Gapvd1, Garre1, Gart, Gas2, Gas2l3, Gas6, Gas7, Gata3, Gata6, Gatad2a, Gatad2b, Gatb, Gatc, Gatd1, Gatm,
Gba1, Gbf1, Gbp2, Gbp3, Gbp4, Gbp7, Gc, Gcfc2, Gclc, Gclm, Gcn1, Gdap2, Gde1, Gdf10, Gdf11, Gdi1, Gdi2, Gemin5, Gen1, Gfi1, Gfm1, Gfm2, Gfra1, Gga2, Gga3,
Ggact, Ggta1, Ghitm, Gid4, Gid8, Gigyf2, Gimap1, Gimap4, Gimap6, Gimap7, Gimap8, Gimap9, Gin1, Git1, Git2, Gja1, Gk, Gk5, Gla, Glcci1, Glce, Glg1, Glipr1, Glmp, Glod4,
Glrx, Gls, Gls2, Glul, Glyat, Glyctk, Glyr1, Gm10053, Gm20503, Gm20547, Gm20604, Gm21981, Gm42417, Gm42715, Gm45871, Gm49322, Gm49339, Gm49405, Gm4952, Gm50253, Gm50388, Gm5141, Gm5148, Gm52968, Gm53012,
Gm57852, Gm6793, Gm7072, Gmeb1, Gmeb2, Gmfb, Gmip, Gmnn, Gmppb, Gmpr, Gmpr2, Gmps, Gna12, Gna13, Gnai2, Gnai3, Gnaq, Gnb1, Gnb4, Gnb5, Gne, Gng10, Gng2, Gnl3l, Gnmt,
Gnpat, Gnpda2, Gnptab, Golga1, Golga2, Golga3, Golga4, Golgb1, Golm2, Golph3l, Golt1b, Gopc, Gorab, Gosr1, Gosr2, Got1, Got2, Gpam, Gpatch1, Gpatch8, Gpbp1, Gpbp1l1, Gpc1, Gpcpd1, Gpd2,
Gphn, Gpihbp1, Gpkow, Gpm6b, Gpr107, Gpr132, Gpr137b, Gpr146, Gpr171, Gpr174, Gpr183, Gpr22, Gpr65, Gpr68, Gpr84, Gprc5a, Gprin3, Gpsm2, Gpt, Gpt2, Gpx1, Gramd2b, Grap2, Grb14, Grb7,
Grcc10, Greb1l, Grhl1, Grk2, Grn, Grsf1, Gsap, Gse1, Gsk3a, Gsk3b, Gsn, Gspt1, Gsr, Gsto1, Gstz1, Gtf2a1, Gtf2b, Gtf2e1, Gtf2f1, Gtf2f2, Gtf2h3, Gtf2h5, Gtf2i, Gtf3a, Gtf3c1,
Gtf3c2, Gtf3c3, Gtf3c4, Gtpbp1, Gtpbp4, Gtse1, Gucy1a1, Gulo, Gxylt1, Gyg1, Gys1, Gys2, Gzf1, Gzma, Gzmb, Gzmc, H13, H1f0, H1f1, H1f2, H2-K1, H2-M3, H2-Q10, H2-Q4, H2-Q7,
H2-T22, H2-T24, H2ac8, H2aj, H2az2, H2bc4, H3c2, H3c7, H3f3b, H4c11, H6pd, Haao, Habp2, Habp4, Hacd3, Hadh, Hadha, Hadhb, Hal, Hand2, Hapstr1, Harbi1, Hars1, Hat1, Haus2,
Haus4, Haus6, Hbegf, Hbp1, Hc, Hccs, Hcfc1, Hcfc2, Hcn2, Hdac1, Hdac11, Hdac4, Hdac7, Hdac8, Hdgfl2, Hdgfl3, Hdlbp, Heatr1, Heatr5a, Heatr5b, Heatr6, Heca, Hectd1, Hectd2, Hectd3,
Hectd4, Heg1, Helb, Hells, Helq, Helz, Helz2, Herc1, Herc2, Herc3, Herc4, Herpud2, Hexim1, Hgd, Hgf, Hibadh, Hic2, Hif1a, Hif1an, Hif3a, Higd1a, Hilpda, Hint2, Hip1, Hipk1,
Hipk2, Hipk3, Hivep1, Hivep2, Hivep3, Hjurp, Hk1, Hk2, Hltf, Hmbox1, Hmg20b, Hmga2, Hmgcr, Hmgcs1, Hmgcs2, Hmgxb4, Hmmr, Hmox1, Hnrnpa0, Hnrnpa2b1, Hnrnpab, Hnrnpd, Hnrnpdl, Hnrnph1, Hnrnph3,
Hnrnpk, Hnrnpl, Hnrnpll, Hnrnpm, Hnrnpr, Hnrnpu, Hnrnpul1, Hnrnpul2, Homer1, Hook1, Hook3, Hopx, Hp1bp3, Hpd, Hpf1, Hpgd, Hpgds, Hps1, Hps3, Hps6, Hrg, Hs2st1, Hs3st3b1, Hs6st1, Hsd17b12,
Hsd17b4, Hsd3b3, Hsd3b5, Hsd3b7, Hsdl2, Hsp90ab1, Hsp90b1, Hspa14, Hspa1b, Hspa4, Hspa4l, Hspa5, Hspa9, Hspb7, Hspbap1, Hspg2, Htt, Huwe1, Hyal2, Hycc1, Hycc2, Hykk, Hypk, Iah1, Iars1,
Ibtk, Ice1, Icmt, Icos, Id2, Ide, Idh3a, Idh3b, Idh3g, Ier2, Ier3, Ifi30, Ifi47, Ifih1, Ifit2, Ifit3, Ifnar1, Ifnar2, Ifngr1, Ifngr2, Ift172, Ift38, Ift70b, Ift80, Ift81,
Igbp1, Igf1, Igf1r, Igf2bp2, Igf2bp3, Igf2r, Igfbp2, Igfbp4, Igfbp7, Igsf1, Igsf23, Igsf3, Igtp, Iigp1, Ik, Ikbip, Ikbkb, Ikbke, Ikzf1, Ikzf2, Ikzf3, Ikzf4, Ikzf5, Il10rb, Il12rb2,
Il1r1, Il1rap, Il21r, Il2ra, Il2rg, Il6ra, Il7r, Ilf3, Ilk, Immt, Impa1, Impa2, Inafm1, Incenp, Inf2, Ing2, Ing3, Ing4, Ing5, Inhba, Inhca, Inip, Inmt, Ino80, Ino80d,
Inpp1, Inpp4a, Inpp4b, Inpp5a, Inpp5k, Inppl1, Insig1, Insig2, Insr, Ints12, Ints13, Ints14, Ints2, Ints4, Ints5, Ints6, Ints6l, Ints7, Ints9, Ip6k1, Ip6k2, Ipmk, Ipo11, Ipo13, Ipo4,
Ipo5, Ipo7, Ipo8, Ipo9, Iqgap1, Iqgap2, Iqsec1, Irag2, Irak1, Irak3, Irak4, Ireb2, Irf2, Irf2bp2, Irf2bpl, Irf3, Irf4, Irf5, Irf6, Irf9, Irgm1, Irgm2, Irs1, Irs2, Irx3,
Isca1, Ist1, Isyna1, Itch, Itga3, Itga4, Itga5, Itga6, Itga7, Itgal, Itgav, Itgax, Itgb1, Itgb2, Itgb3, Itgb7, Itgb8, Itih2, Itih5, Itk, Itm2a, Itm2b, Itpkb, Itpr1, Itpr2,
Itpr3, Itprid2, Itprip, Itpripl2, Itsn1, Itsn2, Ivd, Ivns1abp, Iws1, Iyd, Jade1, Jade2, Jade3, Jag1, Jag2, Jak1, Jak2, Jarid2, Jazf1, Jcad, Jkamp, Jmjd1c, Jmjd6, Jmy, Jrkl,
Jun, Kansl1, Kansl1l, Kansl3, Kars1, Kat5, Kat6a, Kat6b, Kat7, Katnb1, Katnbl1, Kbtbd11, Kbtbd12, Kbtbd2, Kbtbd6, Kbtbd7, Kcmf1, Kcnab2, Kcnb1, Kcnj2, Kcnk3, Kcnk5, Kcnq5, Kctd1, Kctd12,
Kctd12b, Kctd18, Kctd5, Kctd7, Kctd9, Kdelr1, Kdm3a, Kdm3b, Kdm4a, Kdm4b, Kdm4c, Kdm5a, Kdm5b, Kdm5c, Kdm6a, Kdm6b, Kdm7a, Kdr, Keap1, Khdc4, Khdrbs1, Khdrbs3, Kidins220, Kif11, Kif13a,
Kif13b, Kif18a, Kif1b, Kif1c, Kif20a, Kif20b, Kif23, Kif2a, Kif2c, Kif3b, Kif4, Kif5b, Kif9, Kifap3, Kin, Klf10, Klf11, Klf2, Klf3, Klf4, Klf6, Klf7, Klf9, Klhdc10, Klhdc3,
Klhdc8a, Klhl15, Klhl18, Klhl20, Klhl21, Klhl24, Klhl28, Klhl3, Klhl31, Klhl41, Klhl42, Klhl9, Klkb1, Klrc1, Klrd1, Kmt2a, Kmt2b, Kmt2c, Kmt2d, Kmt2e, Kmt5b, Kng1, Kng2, Knl1, Knstrn,
Kntc1, Kpna1, Kpna3, Kpna4, Kpna6, Kpnb1, Krabd3, Kras, Krcc1, Kremen1, Krit1, Krt14, Ktn1, Kyat3, L3mbtl3, Lactb, Lactb2, Lag3, Lair1, Lamb3, Lamc1, Lamp1, Lamp2, Lancl3, Lap3,
Laptm4a, Larp1, Larp4, Larp4b, Lars1, Lars2, Lasp1, Lat2, Lats1, Lats2, Lax1, Lbh, Lbr, Lck, Lcn2, Lcor, Lcorl, Lcp1, Lcp2, Ldah, Ldha, Ldhb, Ldhd, Ldlr, Ldlrap1,
Lemd3, Leng1, Leng8, Leo1, Leprotl1, Letm1, Letmd1, Lgals3bp, Lgals7, Lgals8, Lgals9, Lgalsl, Lgr4, Lhfpl2, Lhpp, Lias, Lifr, Lig3, Limch1, Limd1, Limd2, Lims1, Lin54, Lin7c, Lipa,
Lipg, Lix1l, Lman2, Lmbr1, Lmbr1l, Lmbrd1, Lmbrd2, Lmcd1, Lmf1, Lmln, Lmna, Lmnb1, Lmo7, Lmod2, Lmtk2, Lnpep, Lnpk, Lnx2, Lonp1, Lonrf1, Lonrf3, Lpcat3, Lpgat1, Lpin1, Lpin2,
Lpl, Lpp, Lpxn, Lratd2, Lrba, Lrch3, Lrg1, Lrig1, Lrig2, Lrp1, Lrp10, Lrp6, Lrpap1, Lrpprc, Lrrc10, Lrrc2, Lrrc20, Lrrc40, Lrrc41, Lrrc57, Lrrc58, Lrrc59, Lrrc61, Lrrc8c, Lrrc8d,
Lrrcc1, Lrrfip1, Lrrfip2, Lsm14a, Lsm14b, Lsp1, Lsr, Lss, Lta4h, Ltap1, Ltbp1, Ltbp3, Ltbr, Ltn1, Luc7l2, Luc7l3, Lurap1l, Luzp1, Lxn, Ly6a, Ly6g2, Ly75, Ly86, Lyar, Lyn,
Lypla1, Lyrm9, Lyst, Lyve1, Lzic, Lzts2, Lzts3, M6pr, Macir, Macroh2a1, Madd, Maf, Maf1, Mafg, Maged1, Magee1, Magi3, Magt1, Maip1, Mak16, Mal2, Malsu1, Malt1, Maml1, Maml2,
Maml3, Man1a, Man1a2, Man1c1, Man2b1, Man2c1, Manba, Manea, Manf, Map10, Map1a, Map1b, Map2k2, Map2k4, Map2k6, Map3k1, Map3k12, Map3k14, Map3k15, Map3k2, Map3k3, Map3k5, Map3k7, Map3k8, Map4,
Map4k2, Map4k3, Map4k4, Map4k5, Map7d1, Map9, Mapk1, Mapk14, Mapk1ip1l, Mapk6, Mapk7, Mapk8, Mapk9, Mapkapk2, Mapre2, Mapre3, Mapt, Marchf2, Marchf5, Marchf6, Marchf7, Marcks, Marf1, Mark2, Marveld2,
Masp1, Mast2, Mast3, Mast4, Mastl, Mat1a, Mat2a, Mat2b, Matk, Matr3, Mau2, Mavs, Max, Maz, Mbd1, Mbd2, Mbd5, Mbd6, Mbip, Mbnl1, Mbnl2, Mbnl3, Mbp, Mbtd1, Mbtps1,
Mbtps2, Mccc1, Mcee, Mcfd2, Mcl1, Mcm10, Mcm2, Mcm3, Mcm3ap, Mcm4, Mcm5, Mcm6, Mcph1, Mcrip2, Mctp1, Mcu, Mdfic, Mdh1, Mdm2, Mdm4, Mdn1, Mdp1, Me2, Me3, Meak7,
Med1, Med12, Med12l, Med13, Med13l, Med14, Med15, Med16, Med17, Med18, Med19, Med22, Med23, Med24, Med25, Med28, Med31, Med6, Med7, Mef2a, Mef2d, Megf9, Meis2, Melk, Memo1,
Met, Metap1, Metap2, Metrn, Metrnl, Mettl15, Mettl16, Mettl25, Mettl9, Mex3c, Mex3d, Mfap3, Mff, Mfhas1, Mfn1, Mfn2, Mfsd1, Mfsd11, Mfsd12, Mfsd6, Mga, Mgam, Mgarp, Mgat5, Mgll,
Mgmt, Mgrn1, Mia2, Mia3, Mib1, Micall1, Micu1, Micu2, Micu3, Mideas, Midn, Mien1, Mier1, Mier3, Mif4gd, Mims1, Mindy1, Mindy2, Mindy3, Mios, Mis12, Mitd1, Mitf, Mkln1, Mknk2,
Mkrn1, Mlec, Mlf2, Mlh3, Mllt10, Mllt11, Mllt3, Mllt6, Mlxipl, Mmadhc, Mmd, Mmgt1, Mmp15, Mmp24os1, Mms19, Mms22l, Mmut, Mnat1, Mnt, Mob1a, Mob1b, Mob2, Mob3b, Mocos, Mocs1,
Mocs2, Mogs, Mon1b, Mon2, Morc3, Mosmo, Mospd1, Mospd2, Mospd3, Mov10, Mov10l1, Mpdu1, Mpdz, Mpeg1, Mphosph8, Mphosph9, Mpp1, Mppe1, Mpv17, Mrc1, Mre11a, Mrpl1, Mrpl10, Mrpl12, Mrpl18,
Mrpl3, Mrpl33, Mrpl34, Mrpl37, Mrpl39, Mrpl58, Mrps14, Mrps15, Mrps18b, Mrps31, Mrps34, Mrps35, Mrps6, Mrps7, Mrrf, Mrs2, Mrtfb, Ms4a7, Msantd4, Msantd7, Msh3, Msh6, Msl1, Msl2, Msl3,
Msmo1, Msn, mt-Co1, Mt3, Mta1, Mta2, Mta3, Mtap, Mtarc1, Mtarc2, Mtbp, Mtch1, Mtdh, Mtf1, Mtf2, Mtfr1, Mthfd1, Mthfd1l, Mthfd2, Mtm1, Mtmr1, Mtmr12, Mtmr14, Mtmr2, Mtmr3,
Mtmr4, Mtmr6, Mtmr7, Mtor, Mtpap, Mtpn, Mtres1, Mtrex, Mtrr, Mtss1, Mttp, Mtx3, Muc2, Mug1, Mul1, Mup3, Mvb12b, Mxd1, Mxd4, Mxi1, Myadm, Myb, Mybbp1a, Mybl1, Mybpc3,
Myc, Mycbp, Mycbp2, Myef2, Myg1, Myh9, Myl12a, Myl12b, Mylip, Mynn, Myo10, Myo18a, Myo18b, Myo1b, Myo1c, Myo1e, Myo1f, Myo1g, Myo6, Myo9b, Myocd, Myom1, Myom2, Myorg, Myoz2,
Myrf, Mysm1, N4bp2, N4bp2l2, N4bp3, Naa10, Naa12, Naa15, Naa30, Naa35, Naa38, Naa50, Naa60, Naaladl2, Nab1, Nab2, Nabp1, Nacc1, Nacc2, Nadk, Nadk2, Nadsyn1, Naf1, Nampt, Nanos1,
Nap1l4, Napa, Narf, Nars2, Nav2, Naxe, Nbeal1, Nbeal2, Nbn, Nbr1, Ncald, Ncapd2, Ncapd3, Ncapg, Ncapg2, Ncaph, Ncbp3, Ncdn, Nceh1, Ncf1, Nck1, Nck2, Nckap1, Nckap1l, Ncoa1,
Ncoa2, Ncoa3, Ncoa4, Ncoa6, Ncoa7, Ncor1, Ncor2, Ncstn, Ndel1, Ndfip1, Ndn, Ndrg1, Ndrg2, Ndrg4, Ndst1, Ndufa11, Ndufa12, Ndufa2, Ndufa8, Ndufaf5, Ndufaf7, Ndufb10, Ndufb11, Ndufb2, Ndufb3,
Ndufb7, Ndufb9, Ndufc1, Ndufs1, Ndufs2, Ndufs4, Ndufs6, Ndufs7, Ndufv1, Ndufv3, Nebl, Necab1, Necap1, Nectin2, Nedd1, Nedd4, Nedd4l, Nedd9, Nek1, Nek4, Nek6, Nek7, Nek9, Nelfa, Nemf,
Nemp1, Net1, Neurl1b, Nf1, Nfam1, Nfat5, Nfatc2ip, Nfatc3, Nfe2l1, Nfe2l2, Nfia, Nfib, Nfic, Nfil3, Nfix, Nfkb1, Nfkb2, Nfkbia, Nfkbid, Nfkbiz, Nfu1, Nfx1, Nfxl1, Nfya, Nfyb,
Ngly1, Nherf1, Nhlrc2, Nhp2, Nhsl3, Niban1, Niban2, Nid1, Nin, Ninj1, Nipa2, Nipbl, Nipsnap2, Nipsnap3b, Nit2, Nkap, Nkiras1, Nkrf, Nktr, Nlk, Nlrc5, Nlrp3, Nme1, Nme3, Nmt1,
Nmt2, Nnt, Noc2l, Noc3l, Noct, Nod1, Nol11, Nol12, Nol4l, Nol7, Nol8, Nol9, Nomo1, Nop56, Nop9, Notch1, Notch2, Nox4, Npas2, Npc1, Npc2, Npepl1, Npepps, Nploc4, Nptn,
Nr0b2, Nr1d2, Nr1h2, Nr1h3, Nr1h4, Nr2c1, Nr2c2, Nr2c2ap, Nr2f6, Nr3c1, Nr4a1, Nr4a2, Nr4a3, Nr6a1, Nrap, Nras, Nrdc, Nrep, Nrf1, Nrip1, Nrn1, Nrp1, Nrp2, Nsd1, Nsd2,
Nsd3, Nsdhl, Nsf, Nsg2, Nsmaf, Nsmce1, Nsmce4a, Nsun2, Nsun4, Nt5c1a, Nt5c2, Nt5c3b, Nt5e, Ntn1, Nucks1, Nudcd1, Nudcd3, Nudt16l1, Nudt21, Nudt22, Nudt3, Nudt4, Nudt5, Nudt7, Nudt8,
Nudt9, Nuf2, Numa1, Numb, Nup107, Nup133, Nup153, Nup155, Nup188, Nup205, Nup214, Nup50, Nup54, Nup58, Nup85, Nup88, Nup93, Nup98, Nus1, Nusap1, Nvl, Nxf1, Nxpe3, Nxt2, Oas1c,
Oas1g, Oat, Obscn, Obsl1, Ociad1, Ocrl, Oga, Ogdh, Ogfr, Ogt, Oit3, Ola1, Onecut2, Opa1, Oplah, Optn, Or9g8, Orc2, Orc3, Orc5, Ormdl1, Osbp, Osbpl11, Osbpl1a, Osbpl2,
Osbpl3, Osbpl5, Osbpl8, Osbpl9, Osgep, Osgin2, Osm, Ostc, Otc, Otud1, Otud4, Otud5, Otud7b, Otulin, Ovol1, Oxa1l, Oxct1, Oxr1, Oxsr1, P2rx4, P2ry10, P2ry10b, P2ry2, P3h1, P4ha1
